Organism: Xenopus laevis
Source: Alliance of Genome Resources disease annotations
Evidence codes: IEA electronic annotation

Associated genes (3):
- oca2.L: implicated via orthology, IEA based on OCA2 (Hsa)
- mc1r.L (melanocortin 1 receptor L homeolog): implicated via orthology, IEA based on MC1R (Hsa)
- mc1r.S (melanocortin 1 receptor S homeolog): implicated via orthology, IEA based on MC1R (Hsa)

Disease: oculocutaneous albinism type II
An oculocutaneous albinism that has material basis in an autosomal recessive mutation of the OCA2 gene on chromosome 15q12-q13.
Identifier: DOID:0070096
Synonyms: albinism 2; albinism II; Albinoidism; OCA2; OCA2-RELATED CONDITION; oculocutaneous albinism type 2
Parent terms: is a Nonsyndromic Oculocutaneous Albinism
